Organism: Rattus norvegicus
Source: miEAA, GO Annotations indirect mature

microRNAs (4):
rno-miR-124-3p, rno-miR-17-5p, rno-miR-290, rno-miR-98-5p

microRNA set: nuclear glucocorticoid receptor binding (GO:0035259)
